Phenotype: decreased transcription during iron starvation
Species: Schizosaccharomyces pombe
Database: PomBase single-locus phenotype annotations
Description: A cellular process phenotype observed in the vegetative growth phase of the life cycle in which transcription occurs to a lower extent than normal when the cell is subject to iron ion starvation. All genes, or a specific subset of genes, may be affected.
Identifier: FYPO:0001852
Synonyms: decreased transcription during iron depletion; decreased transcription during iron deprivation; decreased transcription during iron ion starvation; decreased transcription during iron starvation during vegetative growth; reduced transcription during iron starvation
Parent terms: is a decreased transcription during vegetative growth
Child terms with annotated genes: abolished transcription during iron starvation (1)

Genes whose perturbation gives this phenotype (3):
- abc3 (multi drug resistance-associated protein abc3): abc3-M1 (nucleotide_mutation, Not assayed or wild type, transcript expression level) PMID:19915076; abc3-promoter-delta (partial_nucleotide_deletion, Not assayed or wild type, transcript expression level) PMID:19915076; abc3-M1,M2 (nucleotide_mutation, Not assayed or wild type, transcript expression level) PMID:19915076; 1 more
- frp1 (Fe(3+)-chelate reductase Frp1): frp1(-67--138) (partial_nucleotide_deletion, Not assayed or wild type, reporter gene assay) PMID:8321236
- shu1 (protein Shu1): shu1-M1-GATA-box-mutant (other, Overexpression, reporter gene assay) PMID:25733668
